SCF complex assembly
Homo sapiens, Gene Ontology annotations

The aggregation, arrangement and bonding together of a set of components to form the SKP1-Cullin/Cdc53-F-box protein ubiquitin ligase (SCF) complex.

Identifier: GO:0010265
Parent terms: is a protein-containing complex assembly
Aspect: biological process
Evidence codes: IBA biological aspect of ancestor; IDA direct assay; IEA electronic annotation

Genes annotated directly (2):
- CAND1 (cullin associated and neddylation dissociated 1): involved in, IDA PMID:15537541; IDA PMID:21249194; IEA; IBA
- CAND2 (cullin associated and neddylation dissociated 2 (putative)): involved in, IEA; IBA
